regulation of cell development (GO:0060284)
Caenorhabditis elegans, WormEnrichr library Coexpression Predicted GO Biological Process 2018

Set type: genes predicted for the term from their co-expression with genes already linked to it

Genes (126):
alg-2, apc-11, apm-3, arf-1, ari-1.2, arr-1, ash-2, asp-19, atg-16.1, bir-1, bra-1, C56E6.2, cdk-4, cdl-1, cdt-1, cec-4, ceh-20, ceh-36, cfz-2, cht-1, cir-1, cnd-1, copz-1, cya-1, cyb-1,
cyd-1, cyn-8, dhhc-1, div-1, dpff-1, dpy-30, elof-1, epg-2, epg-6, epg-7, F18E3.10, F22B5.10, F33H2.3, F54E7.9, flh-1, flh-3, flwr-1, fox-1, gei-4, gldi-4, gut-2, ham-1, ham-3, hel-1, his-72,
hlh-2, hlh-3, hmg-1.1, hmg-1.2, hst-2, hst-6, kbp-2, let-19, lgg-1, lin-53, lin-66, lnp-1, lsy-2, mcm-7, mdf-2, mdt-18, mec-8, mig-14, mig-2, mis-12, mls-2, mrg-1, nrde-3, pak-1, pap-1,
pbrm-1, pcn-1, pdk-1, peli-1, pen-2, R02C2.1, R04A9.7, rabr-1, rnp-2, rnp-3, rnp-7, rpb-7, rsp-2, rsp-4, rsp-6, sdc-1, sdn-1, sdz-28, sel-12, set-1, sex-1, sms-2, snfc-5, snrp-3, snrp-40.1,
sorf-1, spr-3, srh-122, srh-141, srh-251, srh-289, srh-301, sup-36, swan-1, taf-12, taf-7.1, tba-1, tbx-2, top-1, tsp-21, ubc-3, unc-130, unc-37, unc-84, ung-1, vet-6, wdr-5.1, Y94A7B.11, zen-4, ZK1127.3,
ztf-11
